Organism: Homo sapiens
Source: DGIdb

Targets (4):
- BRD2 (bromodomain containing 2): TTD
- BRD3 (bromodomain containing 3): TTD
- BRD4 (bromodomain containing 4): TTD
- BRDT (bromodomain testis associated): TTD

Compound: PMID26924192-Compound-103
